# RGPD4

Organism: Homo sapiens
Source: miEAA, miRTarBase mature

microRNAs (45):
hsa-miR-1279 hsa-miR-128-3p hsa-miR-142-5p hsa-miR-216a-3p hsa-miR-27a-3p hsa-miR-27b-3p hsa-miR-335-5p hsa-miR-340-5p hsa-miR-3681-3p hsa-miR-513a-5p hsa-miR-548a-5p hsa-miR-548ab hsa-miR-548ad-5p hsa-miR-548ae-3p hsa-miR-548ae-5p hsa-miR-548ah-3p hsa-miR-548aj-3p hsa-miR-548ak hsa-miR-548am-3p hsa-miR-548am-5p hsa-miR-548ap-5p hsa-miR-548aq-3p hsa-miR-548aq-5p hsa-miR-548ar-5p hsa-miR-548as-5p
hsa-miR-548au-5p hsa-miR-548av-5p hsa-miR-548ay-5p hsa-miR-548b-5p hsa-miR-548bb-5p hsa-miR-548c-5p hsa-miR-548d-5p hsa-miR-548h-5p hsa-miR-548i hsa-miR-548j-3p hsa-miR-548j-5p hsa-miR-548k hsa-miR-548o-5p hsa-miR-548w hsa-miR-548x-3p hsa-miR-548y hsa-miR-559 hsa-miR-5590-3p hsa-miR-6074 hsa-miR-8054
